Organism: Drosophila melanogaster
Source: FlyBase phenotype annotations (phenotypic class, or the anatomical structure affected)

Genes whose perturbation gives this phenotype (1):
- lin (lines): lin<unspecified> (somatic clone) PMID:18701548

Further genes annotated to more specific terms (20):
- aos (argos)
- Cirl (Calcium-independent receptor for alpha-latrotoxin)
- Dark (Death-associated APAF1-related killer)
- Dis3l2 (Dis3 like 3'-5' exoribonuclease 2)
- disp (dispatched)
- Dronc (Death regulator Nedd2-like caspase)
- ecd (ecdysoneless)
- Egfr::tor
- Hipk (Homeodomain interacting protein kinase)
- Hrs (Hepatocyte growth factor regulated tyrosine kinase substrate)
- lqf (liquid facets)
- promL (prominin-like)
- RpS23 (Ribosomal protein S23)
- sdk (sidekick)
- sev::tor
- sno (strawberry notch)
- Stam (Signal transducing adaptor molecule)
- sty (sprouty)
- svp (seven up)
- Vps15 (Vacuolar protein sorting 15)

Phenotype: disc epithelium proper
A columnar epithelial monolayer with marked apical-basal polarity: the apical side faces the disc lumen, the basal side is underlain by a basal lamina. The anterior-posterior compartment boundary of the imaginal discs runs through the middle of this epithelium. Cells in this epithelium are coupled by gap junctions, but this coupling is much reduced across the anterior-posterior compartment boundary.
Identifier: FBbt:00007029
Parent terms: is a cuboidal/columnar epithelium; part of imaginal disc
Child terms with annotated genes: imaginal disc epithelial cell (20); eye-antennal disc epithelium proper (1); wing disc epithelium proper (4)
